SQSTM1 (Homo sapiens): relations recorded in curated interaction databases (part 1 of 2)

SQSTM1 interacts with AAGAB (IntAct) [PMID 28877994]; AAK1 (IntAct) [PMID 28877994]; AARS1 (BioGRID) [PMID 33545068]; AASDHPPT (IntAct) [PMID 28877994]; ABHD10 (IntAct/BioGRID) [PMID 20562859]; ABL1 (BioGRID) [PMID 31789418, 36086954]; ABLIM1 (IntAct/BioGRID) [PMID 28877994, 34079125]; ACAA1 (IntAct) [PMID 28877994]; ACAD10 (BioGRID) [PMID 36184612]; ACAT1 (IntAct) [PMID 28877994]; ACLY (IntAct/BioGRID) [PMID 28877994, 33545068]; ACOT1 (BioGRID) [PMID 33545068]; ACSL3 (BioGRID) [PMID 30581152, 33545068]; ACTB (BioGRID) [PMID 33545068]; ACTC1 (IntAct) [PMID 28877994]; ACTG1 (IntAct/BioGRID) [PMID 28877994, 33545068]; ACTL8 (IntAct) [PMID 28877994]; ACTN1 (IntAct) [PMID 28877994]; ACTN4 (IntAct) [PMID 28877994]; ACTR1A (IntAct/BioGRID) [PMID 28877994, 30581152]; ACTR2 (IntAct) [PMID 28877994]; ACTR3 (IntAct) [PMID 28877994]; ACVR1 (BIND) [PMID 15761153]; ADA (IntAct) [PMID 28877994]; ADAMTS12 (BioGRID) [PMID 33961781].
SQSTM1 interacts with ADAR (BioGRID) [PMID 33545068]; ADD1 (IntAct) [PMID 28877994]; ADD3 (IntAct) [PMID 28877994]; ADRM1 (IntAct/BioGRID) [PMID 28877994, 33545068]; AFG2B (BioGRID) [PMID 33545068]; AGAP1 (BioGRID) [PMID 9564850]; AGO2 (IntAct) [PMID 28877994]; AGR2 (BioGRID) [PMID 31436131]; AHCY (IntAct) [PMID 28877994]; AHNAK (IntAct/BioGRID) [PMID 28877994, 30581152]; AHSA1 (IntAct) [PMID 28877994]; AIFM1 (BioGRID) [PMID 30581152]; AIM2 (IntAct/BioGRID) [PMID 22286270, 27498865]; AIMP1 (IntAct) [PMID 28877994]; AIMP2 (IntAct) [PMID 28877994]; AJUBA (BioGRID) [PMID 15870274, 34735553]; AKT1S1 (BioGRID) [PMID 21981924]; ALDOA (IntAct) [PMID 28877994]; ALKBH5 (BioGRID) [PMID 33545068]; ALPG (IntAct) [PMID 28877994]; ALPI (IntAct) [PMID 28877994]; AMBRA1 (BioGRID) [PMID 30166453]; AMER1 (BioGRID) [PMID 34079125]; AMOT (BioGRID) [PMID 34079125]; ANGPTL8 (BioGRID) [PMID 29255244].
SQSTM1 interacts with ANLN (BioGRID) [PMID 31586073, 33545068]; ANXA1 (IntAct) [PMID 20562859]; ANXA2 (IntAct) [PMID 28877994]; ANXA7 (IntAct) [PMID 28877994]; AP1B1 (IntAct) [PMID 28877994]; AP1G1 (IntAct) [PMID 28877994]; AP1M1 (IntAct) [PMID 28877994]; AP1M2 (IntAct) [PMID 28877994]; AP2A1 (IntAct) [PMID 28877994]; AP2A2 (IntAct/BioGRID) [PMID 28877994, 30581152]; AP2B1 (IntAct/BioGRID) [PMID 28877994, 30581152, 34079125]; AP2M1 (IntAct) [PMID 28877994]; AP3D1 (BioGRID) [PMID 33545068]; APAF1 (BioGRID) [PMID 31329620]; APOBEC3F (IntAct) [PMID 28877994]; APOE (IntAct) [PMID 28877994]; APP (IntAct) [PMID 32814053]; APRT (BioGRID) [PMID 33545068]; AR (BioGRID) [PMID 32814769]; ARF4 (BioGRID) [PMID 33545068]; ARFGAP1 (IntAct) [PMID 28877994]; ARFGEF3 (BioGRID) [PMID 34079125]; ARFRP1 (BioGRID) [PMID 35844135]; ARHGAP32 (BioGRID) [PMID 34079125]; ARHGEF1 (BioGRID) [PMID 33545068].
SQSTM1 interacts with ARHGEF18 (BioGRID) [PMID 30581152]; ARHGEF28 (BioGRID) [PMID 22941224]; ARHGEF40 (BioGRID) [PMID 33545068]; ARPC1A (IntAct/BioGRID) [PMID 28877994, 33545068]; ARPC1B (IntAct) [PMID 28877994]; ARPC2 (IntAct) [PMID 28877994]; ARPC4 (BioGRID) [PMID 33545068]; ASH2L (IntAct) [PMID 28877994]; ASNS (BioGRID) [PMID 34079125]; ASPH (IntAct/BioGRID) [PMID 20562859]; ATAD3A (BioGRID) [PMID 30581152]; ATAD3B (BioGRID) [PMID 30581152]; ATF1 (BioGRID) [PMID 22674379]; ATG16L1 (BioGRID) [PMID 30196744, 37689310]; ATG4B (IntAct/BioGRID) [PMID 19959994, 22674379]; ATG4C (IntAct) [PMID 37219487]; ATG5 (BioGRID) [PMID 27879200, 33024031]; ATG7 (BioGRID) [PMID 22674379]; ATG9A (BioGRID) [PMID 33545068, 34369648]; ATP1A1 (IntAct/BioGRID) [PMID 28877994, 35681168]; ATP1B3 (IntAct) [PMID 28877994]; ATP2A2 (BioGRID) [PMID 33545068]; ATP5F1A (BioGRID) [PMID 30581152]; ATP5F1B (BioGRID) [PMID 30581152]; ATP5PD (BioGRID) [PMID 30581152].
SQSTM1 interacts with ATP6AP1 (IntAct) [PMID 28877994]; ATP6V0A1 (IntAct) [PMID 28877994]; ATP6V0D1 (IntAct) [PMID 28877994]; ATP6V1A (IntAct) [PMID 28877994]; ATP6V1C1 (IntAct) [PMID 28877994]; ATXN1 (IntAct/BioGRID) [PMID 25959826, 32814053]; ATXN2L (IntAct) [PMID 28877994]; ATXN3 (BioGRID) [PMID 25158237]; AURKA (IntAct/BioGRID) [PMID 28877994, 32989298]; AURKB (BioGRID) [PMID 31586073]; AXIN1 (BioGRID) [PMID 34743698]; B2M (IntAct) [PMID 28169297]; B3GAT1 (BioGRID) [PMID 34079125]; BAG1 (BioGRID) [PMID 33545068]; BAG3 (IntAct/BioGRID) [PMID 19229298, 23824909, 29405094, 34079125]; BAG5 (IntAct/BioGRID) [PMID 28877994, 32850835]; BAGE2 (BioGRID) [PMID 33961781]; BAP1 (BioGRID) [PMID 34591877]; BASP1 (IntAct) [PMID 28877994]; BBC3 (BioGRID) [PMID 29229477]; BCKDK (BioGRID) [PMID 30581152]; BCL10 (BioGRID) [PMID 22658522]; BCL2 (BioGRID) [PMID 23564079, 25311206]; BCR (BioGRID) [PMID 34079125, 36086954]; BECN1 (BioGRID) [PMID 29669822, 32384667].
SQSTM1 interacts with BICD1 (BioGRID) [PMID 30581152]; BID (BioGRID) [PMID 23333919]; BIN1 (IntAct) [PMID 28877994]; BIRC2 (BioGRID) [PMID 26416459]; BIRC3 (BioGRID) [PMID 30948266]; BLOC1S5 (IntAct/BioGRID) [PMID 20562859]; BMP2K (IntAct) [PMID 28877994]; BMPR1B (BIND/HPRD) [PMID 15761153]; BNIP1 (BioGRID) [PMID 21931693]; BNIP3 (BioGRID) [PMID 31500722]; BNIP3L (BioGRID) [PMID 31500722]; BOD1L1 (IntAct) [PMID 28877994]; BPTF (IntAct/BioGRID) [PMID 21900206]; BRCA1 (BioGRID) [PMID 29507222]; BRD1 (BioGRID) [PMID 31753913]; BST2 (IntAct) [PMID 28877994]; BTF3 (BioGRID) [PMID 33644029]; BUB3 (IntAct/BioGRID) [PMID 28877994, 33545068]; BUD23 (BioGRID) [PMID 33545068]; BZW1 (IntAct/BioGRID) [PMID 28877994, 33545068]; C10orf88 (IntAct) [PMID 28877994]; C1QBP (IntAct) [PMID 28877994]; C1QTNF1 (BioGRID) [PMID 33961781]; C1orf198 (IntAct/BioGRID) [PMID 28877994, 34079125]; C1orf35 (IntAct) [PMID 28877994].
SQSTM1 interacts with C9orf78 (BioGRID) [PMID 35241646]; CACYBP (BioGRID) [PMID 33545068]; CAD (BioGRID) [PMID 33545068]; CADM1 (IntAct) [PMID 28877994]; CALCOCO1 (IntAct/BioGRID) [PMID 28877994, 33545068]; CALCOCO2 (IntAct/BioGRID) [PMID 21079414, 28877994, 33545068]; CALCR (BioGRID) [PMID 29507222]; CALD1 (IntAct) [PMID 28877994]; CALM1 (BioGRID) [PMID 15840729]; CALM2 (BioGRID) [PMID 15840729]; CALM3 (BioGRID) [PMID 15840729]; CALR (IntAct/BioGRID) [PMID 28877994, 31375263]; CAMK2A (BioGRID) [PMID 14702098]; CAMKV (IntAct/BioGRID) [PMID 32707033]; CAPRIN1 (IntAct) [PMID 28877994]; CAPZA1 (IntAct) [PMID 28877994]; CAPZA2 (IntAct/BioGRID) [PMID 28877994, 30581152]; CAPZB (BioGRID) [PMID 35271311]; CARD19 (BioGRID) [PMID 36056146]; CASK (IntAct) [PMID 28877994]; CASP1 (BioGRID) [PMID 36223738]; CASP8 (IntAct/BioGRID) [PMID 19427028, 21628531, 24121507, 28574503, 30941888]; CASP9 (BioGRID) [PMID 24121507]; CAV1 (BioGRID) [PMID 23333919, 28734243, 34079125]; CAVIN1 (BioGRID) [PMID 33545068].
SQSTM1 interacts with CBL (BioGRID) [PMID 36470425]; CC2D1A (BioGRID) [PMID 34079125]; CCAR2 (IntAct/BioGRID) [PMID 28877994, 33545068]; CCDC50 (BioGRID) [PMID 32612200]; CCDC61 (BioGRID) [PMID 30581152]; CCDC77 (BioGRID) [PMID 30581152]; CCDC85C (BioGRID) [PMID 34079125]; CCDC88C (BioGRID) [PMID 32382014]; CCNB1 (BioGRID) [PMID 20974803]; CCND1 (BioGRID) [PMID 21654808, 29328502]; CCNF (BioGRID) [PMID 28852778, 31577344]; CCNY (IntAct) [PMID 28877994]; CCPG1 (BioGRID) [PMID 33545068]; CCT2 (BioGRID) [PMID 33545068]; CCT3 (IntAct/BioGRID) [PMID 28877994, 33545068]; CCT4 (BioGRID) [PMID 33545068]; CCT5 (IntAct/BioGRID) [PMID 28877994, 33545068]; CCT6A (IntAct/BioGRID) [PMID 28877994, 33545068]; CCT7 (BioGRID) [PMID 31536960, 33545068]; CCT8 (IntAct) [PMID 28877994]; CD2AP (IntAct) [PMID 28877994]; CD44 (IntAct/BioGRID) [PMID 26496610, 28514442, 30581152, 33961781]; CD48 (BioGRID) [PMID 26043024]; CD55 (IntAct) [PMID 28877994]; CD59 (BioGRID) [PMID 30581152].
SQSTM1 interacts with CD96 (IntAct/BioGRID) [PMID 28514442, 33961781]; CDC27 (BioGRID) [PMID 33545068, 34079125]; CDC37 (IntAct/BioGRID) [PMID 20562859, 21900206, 24189400, 32296183, 34079125]; CDC45 (IntAct) [PMID 20562859]; CDC6 (BioGRID) [PMID 29507222, 34893540]; CDCA3 (IntAct) [PMID 28877994]; CDH1 (IntAct) [PMID 28877994]; CDK1 (BioGRID) [PMID 20974803, 28855742]; CDK2 (BioGRID) [PMID 36007335]; CDK5RAP2 (BioGRID) [PMID 30581152]; CDK9 (BioGRID) [PMID 9184228, 26209609]; CEBPA (IntAct) [PMID 28877994]; CENPB (BioGRID) [PMID 33545068, 34079125]; CEP112 (BioGRID) [PMID 33545068]; CEP131 (DIP/BioGRID) [PMID 24089205, 30581152]; CEP135 (IntAct/BioGRID) [PMID 26638075, 34079125]; CEP152 (BioGRID) [PMID 34079125]; CEP170 (BioGRID) [PMID 30581152, 33545068]; CEP250 (BioGRID) [PMID 30581152]; CEP290 (BioGRID) [PMID 30581152]; CEP350 (BioGRID) [PMID 30581152, 34079125]; CEP43 (BioGRID) [PMID 30581152]; CEP63 (IntAct) [PMID 35709258]; CEP78 (IntAct/BioGRID) [PMID 20562859]; CEP85 (BioGRID) [PMID 34079125].
SQSTM1 interacts with CETN2 (BioGRID) [PMID 30581152]; CFL1 (IntAct) [PMID 28877994]; CFTR (IntAct/BioGRID) [PMID 20711182, 23686137, 29924966, 36012204]; CGAS (BioGRID) [PMID 30471916]; CGN (IntAct) [PMID 28877994]; CHAF1A (BioGRID) [PMID 17065558]; CHCHD3 (BioGRID) [PMID 30581152, 34037656]; CHDH (BioGRID) [PMID 25483962]; CHEK1 (IntAct) [PMID 20562859]; CHEK2 (BioGRID) [PMID 33545068]; CHMP2B (BioGRID) [PMID 22674379]; CHMP4B (IntAct/BioGRID) [PMID 28877994, 31586073]; CHORDC1 (IntAct) [PMID 28877994]; CHRNB4 (BioGRID) [PMID 33961781]; CIAO1 (IntAct) [PMID 28877994]; CIAPIN1 (IntAct) [PMID 28877994]; CISD2 (BioGRID) [PMID 33545068]; CIT (BioGRID) [PMID 31586073]; CKAP4 (IntAct/BioGRID) [PMID 28877994, 30581152]; CKB (IntAct/BioGRID) [PMID 28877994, 33545068]; CLDND1 (IntAct) [PMID 28877994]; CLINT1 (IntAct) [PMID 28877994]; CLNS1A (IntAct) [PMID 28877994]; CLPB (IntAct) [PMID 20562859]; CLTA (IntAct) [PMID 28877994].
SQSTM1 interacts with CLTB (IntAct) [PMID 28877994]; CLTC (IntAct/BioGRID) [PMID 28877994, 33545068]; CLU (IntAct) [PMID 28877994]; CMAS (IntAct) [PMID 28877994]; CNN2 (IntAct) [PMID 28877994]; CNN3 (IntAct) [PMID 28877994]; CNOT1 (BioGRID) [PMID 34079125]; CNOT10 (BioGRID) [PMID 34079125]; CNOT2 (BioGRID) [PMID 28537904]; CNOT9 (BioGRID) [PMID 29395067]; CNP (IntAct/BioGRID) [PMID 28877994, 30581152]; CNR2 (IntAct/BioGRID) [PMID 31616248]; CNST (BioGRID) [PMID 30581152]; CNTN4 (IntAct) [PMID 28877994]; CNTRL (IntAct/BioGRID) [PMID 26638075]; COBL (IntAct) [PMID 28877994]; COBLL1 (IntAct) [PMID 28877994]; COPG1 (IntAct) [PMID 28877994]; COPS3 (IntAct) [PMID 28877994]; COPS4 (IntAct) [PMID 28877994]; CORO1B (IntAct/BioGRID) [PMID 28877994, 33545068]; CORO1C (IntAct) [PMID 28877994]; COX11 (IntAct) [PMID 20562859]; CPNE1 (IntAct) [PMID 28877994]; CPSF3 (IntAct) [PMID 28877994].
SQSTM1 interacts with CRACD (IntAct) [PMID 28877994]; CRBN (BioGRID) [PMID 29272390]; CRHBP (IntAct/BioGRID) [PMID 26186194, 28514442, 33961781]; CRKL (IntAct) [PMID 28877994]; CRNN (IntAct) [PMID 20562859]; CRYAB (BioGRID) [PMID 29507222]; CSNK1A1 (IntAct/BioGRID) [PMID 27846364, 28877994]; CSNK1D (IntAct) [PMID 28877994]; CSNK1G3 (IntAct) [PMID 28877994]; CSNK2A1 (IntAct/BioGRID) [PMID 22017874, 27846364, 28877994, 33545068]; CSNK2A2 (IntAct/BioGRID) [PMID 23455922]; CST11 (BioGRID) [PMID 33961781]; CST8 (BioGRID) [PMID 33961781]; CSTF2T (BioGRID) [PMID 34079125]; CSTF3 (BioGRID) [PMID 30581152]; CTBP1 (IntAct) [PMID 31041561]; CTHRC1 (BioGRID) [PMID 30581152]; CTNNA1 (IntAct) [PMID 28877994]; CTNNB1 (IntAct/BioGRID) [PMID 28877994, 33545068, 36336731]; CTNND1 (IntAct/BioGRID) [PMID 20562859, 28877994, 34079125]; CTPS1 (BioGRID) [PMID 33545068]; CTTN (IntAct) [PMID 28877994]; CUL1 (BioGRID) [PMID 22674379]; CUL2 (BioGRID) [PMID 22674379, 26743088, 34079125]; CUL3 (BioGRID) [PMID 20421418, 26349538, 28574503, 35563538].
SQSTM1 interacts with CUL7 (BioGRID) [PMID 24711643]; CXADR (IntAct) [PMID 28877994]; CXXC1 (IntAct) [PMID 28877994]; CYLD (BioGRID) [PMID 18382763, 19201866, 32453962]; DAB2 (IntAct) [PMID 28877994]; DAP3 (BioGRID) [PMID 30581152]; DARS2 (BioGRID) [PMID 30581152]; DAXX (BioGRID) [PMID 31434890]; DAZAP2 (IntAct/BioGRID) [PMID 21900206, 32296183]; DBN1 (IntAct) [PMID 28877994]; DCAF15 (BioGRID) [PMID 31452512]; DCAF7 (IntAct) [PMID 28877994]; DCAF8 (IntAct) [PMID 31391242]; DCP1A (IntAct) [PMID 28877994]; DCP1B (IntAct) [PMID 28877994]; DCP2 (IntAct/BioGRID) [PMID 24778252, 26186194, 28514442, 33961781]; DCUN1D3 (IntAct) [PMID 28877994]; DCXR (BioGRID) [PMID 33545068]; DDX1 (IntAct) [PMID 28877994]; DDX17 (IntAct) [PMID 28877994]; DDX20 (IntAct) [PMID 28877994]; DDX21 (IntAct) [PMID 28877994]; DDX3X (IntAct/BioGRID) [PMID 28877994, 33545068]; DDX41 (IntAct) [PMID 28877994]; DDX42 (IntAct) [PMID 28877994].
SQSTM1 interacts with DDX5 (IntAct/BioGRID) [PMID 28877994, 30281815]; DDX6 (IntAct) [PMID 28877994]; DENND1A (IntAct) [PMID 28877994]; DEPTOR (BioGRID) [PMID 35216969]; DHCR7 (IntAct) [PMID 28877994]; DHPS (IntAct) [PMID 28877994]; DHX15 (IntAct) [PMID 28877994]; DHX33 (BioGRID) [PMID 30581152]; DHX37 (BioGRID) [PMID 33545068]; DHX9 (BioGRID) [PMID 33545068]; DIAPH3 (BioGRID) [PMID 33545068, 34079125]; DICER1 (IntAct) [PMID 28877994]; DIP2B (IntAct/BioGRID) [PMID 20562859, 34079125]; DLG1 (IntAct) [PMID 28877994]; DLGAP4 (IntAct) [PMID 37219487]; DLST (IntAct/BioGRID) [PMID 28877994, 29128334]; DNAAF2 (BioGRID) [PMID 34079125]; DNAI1 (BioGRID) [PMID 25015291]; DNAI2 (BioGRID) [PMID 25015291]; DNAJA1 (IntAct) [PMID 28877994]; DNAJA2 (IntAct/BioGRID) [PMID 28877994, 33545068, 34079125]; DNAJA3 (IntAct) [PMID 28877994]; DNAJA4 (BioGRID) [PMID 33545068]; DNAJB1 (IntAct) [PMID 28877994]; DNAJB11 (IntAct) [PMID 28877994].
SQSTM1 interacts with DNAJB12 (IntAct) [PMID 28877994]; DNAJB2 (IntAct) [PMID 28877994]; DNAJC10 (BioGRID) [PMID 29507222, 31375263]; DNM1L (BioGRID) [PMID 33545068]; DNMBP (IntAct) [PMID 28877994]; DNMT1 (BioGRID) [PMID 33545068]; DOT1L (BioGRID) [PMID 35850772]; DPP4 (IntAct) [PMID 28877994]; DRG1 (IntAct/BioGRID) [PMID 28877994, 33545068, 34079125]; DSG2 (IntAct) [PMID 28877994]; DSP (IntAct) [PMID 28877994]; DVL2 (BioGRID) [PMID 21691068, 24616100, 31340145]; DVL3 (BioGRID) [PMID 34079125]; DYNC1H1 (BioGRID) [PMID 33545068]; DYNC1I1 (IntAct) [PMID 32814053]; DYNC1LI1 (BioGRID) [PMID 30581152]; DYNC1LI2 (BioGRID) [PMID 30581152]; DYRK1A (BioGRID) [PMID 30979931]; E2F1 (BIND) [PMID 12808131]; EARS2 (BioGRID) [PMID 33545068]; ECSIT (BioGRID) [PMID 31281713]; ECT2 (BioGRID) [PMID 31586073]; EDC3 (IntAct) [PMID 28877994]; EDC4 (IntAct) [PMID 28877994]; EDDM3B (BioGRID) [PMID 33961781].
SQSTM1 interacts with EDEM1 (BioGRID) [PMID 24664425, 32423001]; EDRF1 (BioGRID) [PMID 34079125]; EEF1A1 (IntAct) [PMID 28877994]; EEF1D (IntAct/BioGRID) [PMID 21988832, 28877994, 33545068]; EEF1G (IntAct) [PMID 28877994]; EEF2 (IntAct/BioGRID) [PMID 28877994, 33545068]; EGLN3 (BioGRID) [PMID 23345396, 26972000]; EHD1 (IntAct) [PMID 28877994]; EIF2S1 (IntAct) [PMID 28877994]; EIF2S3 (BioGRID) [PMID 33545068]; EIF3A (IntAct/BioGRID) [PMID 28877994, 33545068]; EIF3B (IntAct) [PMID 28877994]; EIF3D (IntAct) [PMID 28877994]; EIF3G (IntAct) [PMID 28877994]; EIF3H (IntAct) [PMID 28877994]; EIF3I (IntAct) [PMID 28877994]; EIF3J (IntAct) [PMID 28877994]; EIF3M (IntAct) [PMID 28877994]; EIF4A1 (IntAct/BioGRID) [PMID 28877994, 33545068]; EIF4A3 (IntAct) [PMID 28877994]; EIF4B (IntAct/BioGRID) [PMID 28877994, 30581152, 33545068]; EIF4ENIF1 (IntAct) [PMID 28877994]; EIF5B (BioGRID) [PMID 30581152, 33545068]; ELAVL1 (IntAct/BioGRID) [PMID 28877994, 29576851]; ELOB (BioGRID) [PMID 26743088].
SQSTM1 interacts with ELOC (BioGRID) [PMID 26743088]; EMD (IntAct) [PMID 28877994]; EMILIN3 (IntAct/BioGRID) [PMID 20562859]; EML4 (IntAct) [PMID 28877994]; EMP2 (IntAct) [PMID 28877994]; ENC1 (BioGRID) [PMID 26637326]; ENPP1 (IntAct/BioGRID) [PMID 20562859]; ENTR1 (BioGRID) [PMID 34079125]; EPAS1 (BioGRID) [PMID 24998849]; EPB41L1 (IntAct) [PMID 28877994]; EPB41L2 (IntAct) [PMID 28877994]; EPB41L5 (IntAct) [PMID 28877994]; EPCAM (IntAct) [PMID 28877994]; EPDR1 (IntAct/BioGRID) [PMID 20562859, 26043024, 30581152]; EPM2A (BioGRID) [PMID 26546463]; EPN1 (IntAct) [PMID 28877994]; EPN3 (IntAct) [PMID 28877994]; EPPK1 (IntAct) [PMID 20562859]; EPRS1 (IntAct/BioGRID) [PMID 28877994, 30581152]; EPS15 (IntAct) [PMID 28877994]; EPS15L1 (IntAct) [PMID 28877994]; EPS8L2 (IntAct) [PMID 28877994]; EPSTI1 (IntAct) [PMID 28877994]; ERAL1 (IntAct/BioGRID) [PMID 28877994, 30581152]; ERLIN1 (IntAct/BioGRID) [PMID 28877994, 33545068].
SQSTM1 interacts with ERLIN2 (IntAct) [PMID 28877994]; ERP44 (IntAct) [PMID 28877994]; ESR1 (IntAct/BioGRID) [PMID 31527615, 32592217]; ESR2 (BioGRID) [PMID 29509190, 36223738]; EXOC4 (BioGRID) [PMID 34079125]; EXOSC7 (IntAct) [PMID 28877994]; EXOSC8 (IntAct) [PMID 28877994]; EZR (IntAct) [PMID 28877994]; FADD (BioGRID) [PMID 26416459]; FAM193A (BioGRID) [PMID 34079125]; FAM20C (BioGRID) [PMID 32149426]; FAM221A (IntAct) [PMID 28877994]; FARP1 (IntAct/BioGRID) [PMID 28877994, 30581152]; FARSA (BioGRID) [PMID 34079125]; FAS (BioGRID) [PMID 23333919]; FASN (IntAct/BioGRID) [PMID 28877994, 33545068]; FASTKD2 (BioGRID) [PMID 33545068]; FBL (IntAct/BioGRID) [PMID 29568061]; FBXO22 (IntAct) [PMID 28877994]; FBXO3 (BioGRID) [PMID 33545068]; FBXW7 (BioGRID) [PMID 31152129]; FCHO2 (IntAct) [PMID 28877994]; FDFT1 (IntAct) [PMID 28877994]; FGFR3 (IntAct/BioGRID) [PMID 35384245]; FH (IntAct) [PMID 28877994].
SQSTM1 interacts with FHOD3 (IntAct/BioGRID) [PMID 21149568]; FIBIN (BioGRID) [PMID 33961781]; FIS1 (BioGRID) [PMID 32877691]; FKBP11 (BioGRID) [PMID 30581152]; FKBP4 (BioGRID) [PMID 14702098, 33545068]; FLII (IntAct) [PMID 28877994]; FLNA (IntAct/BioGRID) [PMID 27391408, 28877994]; FLNB (BioGRID) [PMID 22863883]; FLOT1 (IntAct) [PMID 28877994]; FLOT2 (IntAct) [PMID 28877994]; FMNL2 (IntAct) [PMID 28877994]; FMR1 (IntAct) [PMID 28877994, 32525608]; FN1 (BioGRID) [PMID 30581152]; FN3K (IntAct) [PMID 28877994]; FOLR1 (IntAct) [PMID 28877994]; FOXO1 (BioGRID) [PMID 36964488]; FRYL (BioGRID) [PMID 30581152]; FTH1 (BioGRID) [PMID 33545068]; FTL (BioGRID) [PMID 33545068]; FUNDC1 (BioGRID) [PMID 30591555]; FUS (IntAct/BioGRID) [PMID 22674379, 28877994]; FXR1 (IntAct) [PMID 28877994]; FYCO1 (DIP) [PMID 24089205]; G3BP1 (IntAct/BioGRID) [PMID 28877994, 31501480, 33545068, 36692217]; G3BP2 (IntAct/BioGRID) [PMID 28877994, 31501480].
SQSTM1 interacts with GABARAP (IntAct/DIP/BioGRID) [PMID 19250911, 20452972, 20562859, 23878278, 24089205, 24582747 and 13 more]; GABARAPL1 (IntAct/BioGRID/HPRD) [PMID 16189514, 19250911, 20562859, 21617041, 21691068, 25416956 and 4 more]; GABARAPL2 (IntAct/DIP/BioGRID/HPRD) [PMID 16189514, 17353931, 19250911, 20562859, 21460636, 21516116 and 13 more]; GABRA1 (BioGRID) [PMID 36030824]; GABRR1 (HPRD) [PMID 12431995]; GABRR2 (HPRD) [PMID 12431995]; GAK (IntAct) [PMID 28877994]; GANAB (IntAct) [PMID 28877994]; GAPDH (IntAct) [PMID 28877994]; GAPVD1 (BioGRID) [PMID 30581152]; GART (BioGRID) [PMID 33545068]; GAS6 (BioGRID) [PMID 26043024]; GBF1 (BioGRID) [PMID 31519766]; GBP2 (BioGRID) [PMID 26417105]; GCH1 (IntAct/BioGRID) [PMID 30833792]; GDF15 (BioGRID) [PMID 30581152]; GDI2 (IntAct) [PMID 28877994]; GEMIN2 (IntAct) [PMID 28877994]; GEMIN4 (IntAct/BioGRID) [PMID 21988832, 28877994]; GEMIN5 (IntAct) [PMID 28877994]; GEMIN8 (IntAct) [PMID 28877994]; GFM2 (BioGRID) [PMID 26043024]; GGA3 (BioGRID) [PMID 34079125]; GGH (IntAct) [PMID 28877994]; GIPC1 (IntAct) [PMID 28877994].
SQSTM1 interacts with GJA1 (IntAct/BioGRID) [PMID 28877994, 32272685, 35439056]; GJD3 (BioGRID) [PMID 34079125]; GLDC (IntAct) [PMID 28877994]; GLG1 (IntAct/BioGRID) [PMID 20562859, 28877994, 30581152, 33545068]; GLIPR1L2 (BioGRID) [PMID 33961781]; GLRX3 (IntAct) [PMID 28877994]; GNA11 (IntAct) [PMID 28877994]; GNA13 (IntAct) [PMID 28877994]; GNAI2 (IntAct/BioGRID) [PMID 28877994, 30581152, 33545068]; GNAI3 (IntAct) [PMID 28877994]; GNAQ (IntAct) [PMID 28877994]; GNAS (IntAct) [PMID 28877994]; GNB1 (IntAct/BioGRID) [PMID 28877994, 30581152]; GNB2 (IntAct) [PMID 28877994]; GNPDA1 (IntAct) [PMID 28877994]; GOLGA1 (BioGRID) [PMID 34079125]; GOLGA2 (BioGRID) [PMID 30581152]; GOLGB1 (BioGRID) [PMID 30581152]; GPC1 (IntAct/BioGRID) [PMID 28877994, 33545068]; GPC3 (IntAct) [PMID 28877994]; GPC4 (IntAct/BioGRID) [PMID 20562859]; GPRC5A (IntAct) [PMID 28877994]; GPRC5C (IntAct) [PMID 28877994]; GRB14 (HPRD) [PMID 12242277]; GREM2 (BioGRID) [PMID 33961781].
SQSTM1 interacts with GRIA1 (BioGRID/HPRD) [PMID 19004011, 26187466]; GRIA2 (HPRD) [PMID 19004011]; GRIA3 (HPRD) [PMID 19004011]; GSK3A (BioGRID) [PMID 36779422]; GSK3B (BioGRID) [PMID 31037147, 36779422]; GSN (IntAct) [PMID 28877994]; GSTP1 (BioGRID) [PMID 33545068]; GTF2I (IntAct) [PMID 28877994]; GTF3C1 (IntAct) [PMID 20562859]; GTF3C3 (IntAct/BioGRID) [PMID 20562859]; GULP1 (IntAct) [PMID 28877994]; H1-2 (IntAct) [PMID 28877994]; H1-5 (IntAct) [PMID 28877994]; H2BC15 (BioGRID) [PMID 33545068]; H2BC5 (BioGRID) [PMID 34079125]; H3C1 (BioGRID) [PMID 34079125]; H3C10 (BioGRID) [PMID 34079125]; H3C11 (BioGRID) [PMID 34079125]; H3C12 (BioGRID) [PMID 34079125]; H3C2 (BioGRID) [PMID 34079125]; H3C3 (BioGRID) [PMID 34079125]; H3C4 (BioGRID) [PMID 34079125]; H3C6 (BioGRID) [PMID 34079125]; H3C7 (BioGRID) [PMID 34079125]; H3C8 (BioGRID) [PMID 34079125].
SQSTM1 interacts with HACD3 (IntAct) [PMID 20562859]; HACE1 (IntAct) [PMID 25026213]; HADHA (IntAct/BioGRID) [PMID 20562859, 26043024, 28877994]; HADHB (IntAct/BioGRID) [PMID 20562859, 26043024, 28877994, 30581152]; HASPIN (IntAct/BioGRID) [PMID 32707033]; HCFC1 (IntAct) [PMID 28877994]; HDAC1 (BioGRID) [PMID 34709266]; HDAC6 (BioGRID) [PMID 22674379, 24086678, 26363065, 30469013, 31857589, 32082291]; HDLBP (IntAct/BioGRID) [PMID 28877994, 36244648]; HECTD1 (BioGRID) [PMID 33545068]; HELZ (IntAct) [PMID 28877994]; HEXB (BioGRID) [PMID 33545068]; HFE (BioGRID) [PMID 33961781]; HGS (BioGRID) [PMID 33545068, 34079125]; HIF1A (BioGRID) [PMID 24220190]; HIP1 (IntAct) [PMID 28877994]; HLA-A (IntAct) [PMID 28877994]; HLA-DPB1 (BioGRID) [PMID 33961781]; HLA-H (IntAct) [PMID 20562859]; HMGB1 (BioGRID) [PMID 33545068]; HMGB2 (BioGRID) [PMID 33545068]; HMOX1 (BioGRID) [PMID 31521246]; HNRNPA0 (IntAct/BioGRID) [PMID 28877994, 33545068]; HNRNPA1 (IntAct) [PMID 28877994]; HNRNPA2B1 (IntAct/BioGRID) [PMID 22939629, 28877994].
SQSTM1 interacts with HNRNPA3 (IntAct) [PMID 28877994]; HNRNPAB (IntAct/BioGRID) [PMID 28877994, 33545068]; HNRNPC (IntAct) [PMID 28877994]; HNRNPD (IntAct) [PMID 28877994]; HNRNPDL (IntAct) [PMID 28877994]; HNRNPF (IntAct) [PMID 28877994]; HNRNPH3 (IntAct) [PMID 28877994]; HNRNPK (IntAct) [PMID 28877994]; HNRNPL (IntAct) [PMID 28877994]; HNRNPM (IntAct) [PMID 28877994]; HNRNPUL1 (BioGRID) [PMID 30581152]; HS2ST1 (BioGRID) [PMID 30581152]; HSD17B12 (BioGRID) [PMID 30581152]; HSD17B4 (IntAct) [PMID 28877994]; HSDL2 (IntAct) [PMID 28877994]; HSP90AA1 (IntAct/BioGRID) [PMID 28877994, 33545068]; HSP90AB1 (IntAct/BioGRID) [PMID 28877994, 33545068]; HSP90B1 (IntAct) [PMID 28877994]; HSPA1A (IntAct/BioGRID) [PMID 28877994, 32814053, 33545068, 34079125]; HSPA1B (IntAct/BioGRID) [PMID 28877994, 33545068, 34079125]; HSPA4 (BioGRID) [PMID 14702098, 33545068]; HSPA5 (IntAct/BioGRID) [PMID 26075355, 28877994, 29507222, 29669822, 29976090, 30120248 and 1 more]; HSPA7 (BioGRID) [PMID 33545068, 34079125]; HSPA8 (IntAct/BioGRID) [PMID 28877994, 33545068]; HSPA9 (IntAct) [PMID 28877994].
SQSTM1 interacts with HSPB1 (IntAct/BioGRID) [PMID 25277244, 30669930]; HSPBP1 (IntAct) [PMID 28877994]; HSPD1 (IntAct) [PMID 28877994]; HSPH1 (IntAct/BioGRID) [PMID 28877994, 33545068]; HTR3A (IntAct/BioGRID) [PMID 28514442, 33961781]; HTT (IntAct/DIP/BioGRID) [PMID 20417604, 25311206, 25686248]; HULC (BioGRID) [PMID 32572027]; HYCC1 (IntAct) [PMID 28877994]; IARS1 (IntAct) [PMID 28877994]; IARS2 (BioGRID) [PMID 34079125]; ID1 (BioGRID) [PMID 29079782]; ID2 (BioGRID) [PMID 29079782]; IDH1 (IntAct) [PMID 28877994]; IFI16 (BioGRID) [PMID 25693804]; IFIH1 (BioGRID) [PMID 32612200]; IFITM1 (BioGRID) [PMID 34709727]; IFITM3 (IntAct/BioGRID) [PMID 30833792, 34709727]; IFT172 (BioGRID) [PMID 34079125]; IFT74 (BioGRID) [PMID 34079125]; IGF2BP1 (IntAct/BioGRID) [PMID 28877994, 30581152]; IGF2BP2 (IntAct) [PMID 28877994]; IGF2BP3 (IntAct/BioGRID) [PMID 28877994, 30581152, 33545068]; IGF2R (BioGRID) [PMID 33545068]; IK (BioGRID) [PMID 30581152]; IKBKB (IntAct/BioGRID) [PMID 19959994, 29474632].
SQSTM1 interacts with IKBKG (IntAct/BioGRID) [PMID 16874300, 24270048, 29255244]; IL17F (BioGRID) [PMID 33961781]; IL1B (BioGRID) [PMID 36223738]; IL7R (BioGRID) [PMID 33961781]; ILF2 (IntAct/BioGRID) [PMID 28877994, 33545068]; IMMT (BioGRID) [PMID 34037656]; IMPDH2 (BioGRID) [PMID 33545068, 34079125]; INA (IntAct/BioGRID) [PMID 20562859]; INO80B (BioGRID) [PMID 28561026]; INPP5A (IntAct) [PMID 28877994]; INSL5 (IntAct/BioGRID) [PMID 28514442, 33961781]; INSR (BioGRID) [PMID 9564850, 26043024]; IPO5 (BioGRID) [PMID 33545068]; IPO7 (BioGRID) [PMID 33545068]; IQGAP1 (IntAct/BioGRID) [PMID 28877994, 30581152]; IQGAP2 (BioGRID) [PMID 34079125]; IQSEC1 (BioGRID) [PMID 30581152]; IRAK1 (BioGRID/HPRD) [PMID 10747026, 12034707, 34079125]; IRF3 (BioGRID) [PMID 32476569, 35100065, 35914352]; IRF8 (BioGRID) [PMID 19201866]; ISG15 (BioGRID) [PMID 25429107, 33024031]; ITGB3 (IntAct) [PMID 33436498]; ITIH5 (BioGRID) [PMID 30581152]; ITM2B (IntAct) [PMID 28877994]; JADE3 (BioGRID) [PMID 34079125].
SQSTM1 interacts with JOSD1 (BioGRID) [PMID 32453962]; JUN (BioGRID) [PMID 33046662]; JUP (IntAct) [PMID 28877994]; KAT5 (BioGRID) [PMID 31857589]; KBTBD4 (BioGRID) [PMID 33417871]; KCNAB2 (HPRD) [PMID 12431995]; KCNJ2 (IntAct) [PMID 32541000]; KCTD3 (IntAct) [PMID 28877994]; KDM1A (BioGRID) [PMID 34050636, 34709266]; KDR (BioGRID) [PMID 34035268]; KEAP1 (IntAct/DIP/BioGRID) [PMID 19615732, 20173742, 20378532, 20421418, 20452972, 20495340 and 37 more]; KERA (IntAct/BioGRID) [PMID 28514442, 33961781]; KHDRBS1 (IntAct) [PMID 28877994]; KHSRP (IntAct) [PMID 28877994]; KIAA0753 (BioGRID) [PMID 24613305]; KIAA1671 (BioGRID) [PMID 34079125]; KIF11 (BioGRID) [PMID 33545068]; KIF14 (BioGRID) [PMID 31586073, 34079125]; KIF20A (BioGRID) [PMID 31586073]; KIF23 (BioGRID) [PMID 31586073]; KIF5B (IntAct/BioGRID) [PMID 26496610, 28877994]; KIF7 (BioGRID) [PMID 34079125]; KIN (IntAct) [PMID 28877994]; KLF15 (IntAct/BioGRID) [PMID 35140242]; KLHL3 (BioGRID) [PMID 26349538].
SQSTM1 interacts with KLHL8 (BioGRID) [PMID 33545068]; KPNA1 (IntAct) [PMID 28877994]; KPNA2 (BioGRID) [PMID 33545068]; KPNA3 (IntAct/BioGRID) [PMID 28877994, 33545068, 34079125]; KPNA4 (IntAct/BioGRID) [PMID 33545068, 37219487]; KPNB1 (IntAct/BioGRID) [PMID 28877994, 33545068]; KRAS (BioGRID) [PMID 27684187]; KRT4 (IntAct) [PMID 20562859]; KRT73 (IntAct) [PMID 20562859]; KRT8 (BioGRID) [PMID 34079125]; LACTB (IntAct) [PMID 28877994]; LAD1 (IntAct) [PMID 28877994]; LAGE3 (IntAct) [PMID 20562859]; LAMP2 (BioGRID) [PMID 29941173]; LARP1 (IntAct) [PMID 28877994]; LASP1 (IntAct) [PMID 28877994]; LCK (BioGRID/HPRD) [PMID 8650207]; LDHA (IntAct/BioGRID) [PMID 26043024, 28877994, 32859246]; LDHB (IntAct) [PMID 28877994]; LGALS1 (BioGRID) [PMID 33545068]; LGALS3 (BioGRID) [PMID 24619419]; LGALS3BP (BioGRID) [PMID 33545068]; LGALS8 (IntAct) [PMID 28877994]; LGALS9 (BioGRID) [PMID 35087074]; LIMA1 (IntAct) [PMID 28877994].
SQSTM1 interacts with LIMCH1 (IntAct) [PMID 28877994]; LIMD1 (BioGRID) [PMID 15870274, 34079125]; LIMK2 (IntAct/BioGRID) [PMID 32707033]; LINC01554 (BioGRID) [PMID 30809309]; LLGL1 (IntAct/BioGRID) [PMID 20562859, 24366813, 30581152]; LLGL2 (BioGRID) [PMID 24366813]; LMBR1L (BioGRID) [PMID 31073040]; LMNA (IntAct) [PMID 28877994]; LMNB1 (IntAct/DIP) [PMID 26524528, 28877994]; LMO7 (IntAct) [PMID 28877994]; LPL (BioGRID) [PMID 33545068]; LPP (BioGRID) [PMID 34079125]; LRPAP1 (IntAct) [PMID 28877994]; LRPPRC (IntAct) [PMID 28877994]; LRRC59 (IntAct/BioGRID) [PMID 28877994, 33545068]; LRRK1 (IntAct/BioGRID) [PMID 29519959]; LRRK2 (IntAct/BioGRID) [PMID 27631370, 29519959]; LSM11 (IntAct) [PMID 28877994]; LSM14A (IntAct) [PMID 28877994]; LUC7L2 (BioGRID) [PMID 34907164]; LUZP1 (IntAct/BioGRID) [PMID 28877994, 33545068]; LY6G5C (BioGRID) [PMID 33961781]; LZTS2 (BioGRID) [PMID 34079125]; MAGED1 (BioGRID) [PMID 34079125]; MAGI1 (BioGRID) [PMID 30581152].
SQSTM1 interacts with MAGT1 (BioGRID) [PMID 33545068]; MALAT1 (BioGRID) [PMID 28973437]; MALSU1 (IntAct) [PMID 28877994]; MALT1 (IntAct/BioGRID/HPRD) [PMID 16874300, 35850054]; MAP1B (DIP/BioGRID) [PMID 24089205, 35777956]; MAP1LC3A (IntAct/BioGRID) [PMID 16286508, 17580304, 18653543, 19021777, 19250911, 19427866 and 48 more]; MAP1LC3B (IntAct/DIP/BioGRID/HPRD) [PMID 16169070, 18083104, 19250911, 20010802, 20173742, 20562859 and 35 more]; MAP1LC3B2 (BioGRID) [PMID 34037656]; MAP1LC3C (IntAct/BioGRID) [PMID 19250911, 20562859, 24668264, 29149599, 29426817, 31006538 and 5 more]; MAP2K5 (BIND/IntAct/BioGRID/HPRD) [PMID 12813044, 19903815, 31980649, 32296183, 34079125]; MAP3K2 (IntAct/BioGRID) [PMID 32707033]; MAP3K3 (BioGRID) [PMID 19843958, 19903815]; MAP4 (IntAct) [PMID 28877994]; MAP4K1 (IntAct/BioGRID) [PMID 32707033]; MAP7 (BioGRID) [PMID 33545068]; MAP7D2 (IntAct) [PMID 28877994]; MAP7D3 (BioGRID) [PMID 33545068]; MAPK1 (IntAct/BioGRID) [PMID 20974803, 28877994]; MAPK13 (BioGRID) [PMID 26279575]; MAPK14 (IntAct/BioGRID) [PMID 10708586, 18296712, 28877994]; MAPK3 (IntAct) [PMID 20154642]; MAPK6 (IntAct/BioGRID) [PMID 26972000]; MAPT (IntAct/DIP/BioGRID) [PMID 15953362, 25686248, 29507222, 32812023]; MARCHF5 (BioGRID) [PMID 32877691]; MARCKS (IntAct) [PMID 28877994].
SQSTM1 interacts with MARCKSL1 (IntAct) [PMID 28877994]; MARK2 (IntAct) [PMID 20562859]; MAT2A (BioGRID) [PMID 33545068]; MATR3 (IntAct) [PMID 28877994]; MAVS (BioGRID) [PMID 31304625, 32612200, 33577621]; MAX (BIND) [PMID 12808131]; MBP (BioGRID) [PMID 14702098]; MCL1 (BioGRID) [PMID 32585451]; MCM3 (IntAct) [PMID 28877994]; MCM5 (IntAct) [PMID 28877994]; MDH1 (IntAct) [PMID 28877994]; MDH2 (IntAct) [PMID 28877994]; MECOM (BioGRID) [PMID 30462309]; MED4 (IntAct/BioGRID) [PMID 25281560, 28877994]; MEIS2 (BioGRID) [PMID 14702098]; MEN1 (BioGRID) [PMID 35850772]; METAP2 (BioGRID) [PMID 33545068]; MFF (BioGRID) [PMID 33545068]; MFGE8 (IntAct) [PMID 28877994]; MFN2 (BioGRID) [PMID 32877691, 33545068]; MIB1 (BioGRID) [PMID 30581152, 31462741]; MICALL1 (IntAct) [PMID 28877994]; MICU1 (IntAct) [PMID 20562859]; MICU2 (IntAct) [PMID 20562859]; MINK1 (IntAct/BioGRID) [PMID 32707033].